Compound: Vorinostat
Species: Homo sapiens
Database: DSigDB
Evidence: ChEMBL activity

Targets (8):
- ACE (angiotensin I converting enzyme)
- CFTR (CF transmembrane conductance regulator)
- HDAC1 (histone deacetylase 1)
- HDAC2 (histone deacetylase 2)
- HDAC3 (histone deacetylase 3)
- HDAC4 (histone deacetylase 4)
- HDAC6 (histone deacetylase 6)
- HDAC7 (histone deacetylase 7)
